# mir134

Organism: Homo sapiens
Source: Harmonizome dataset GeneRIF Biological Term Annotations
Set type: biological term
Association: gene-biological term associations from literature-supported statements describing functions of genes
Measurement: association by literature curation

Genes (9):
- DPYD (dihydropyrimidine dehydrogenase)
- FOXM1 (forkhead box M1)
- HNF4A (hepatocyte nuclear factor 4 alpha)
- ITGB1 (integrin subunit beta 1)
- KRAS (KRas proto-oncogene, GTPase)
- MIR134 (microRNA 134)
- NANOG (Nanog homeobox)
- POGLUT1 (protein O-glucosyltransferase 1)
- STAT5B (signal transducer and activator of transcription 5B)
